GO term: secretory granule localization
Species: Drosophila melanogaster
Database: Gene Ontology annotations
Description: Any process in which a secretory granule is transported to, and/or maintained in, a specific location within the cell.
Identifier: GO:0032252
Synonyms: secretory granule localisation
Parent terms: is a vesicle localization
Child terms with annotated genes: dense core granule localization (6)
Aspect: biological process
Evidence codes: IMP mutant phenotype

Genes annotated directly (1):
- Pi4KIIalpha (Phosphatidylinositol 4-kinase II alpha): involved in, IMP PMID:22791894

Further genes annotated to more specific terms (6):
unc-104 Rop Cadps DCTN1-p150 shi unc-13
